Tonsil-L2-ncsMBC FCRL4+
Homo sapiens, Enrichr library Azimuth 2023

Set type: marker genes of a cell type
Resource: https://azimuth.hubmapconsortium.org/

Genes (9):
RUNX3 PDE4B CD52 SH3BGRL3 THEMIS2 GBP4 SYTL1 IFI44L FGR
